distribution
Homo sapiens, Harmonizome dataset GeneRIF Biological Term Annotations

Set type: biological term
Association: gene-biological term associations from literature-supported statements describing functions of genes
Measurement: association by literature curation

Genes (1201):
AATF, ABCA1, ABCB1, ABCC2, ABCC3, ABCC4, ABCC6, ABCG1, ABCG2, ABHD6, ABL1, ACACB, ACAN, ACE, ACE2, ACHE, ACKR5, ACO1, ACTA1, ACTN2, ACVR1, ACVR1B, ACVR2A, ACVR2B, ADAM33,
ADAMTS1, ADAMTS13, ADAMTS16, ADAR, ADH1C, ADIPOQ, ADIPOR1, ADIPOR2, ADRA1A, ADRA1B, ADRA1D, ADRA2A, ADRA2B, ADRA2C, ADRB1, ADRB2, ADRB3, AGAP2, AGER, AGGF1, AGPAT3, AGPAT5, AGT, AGTR1, AGTR2,
AGXT, AHI1, AHR, AHSG, AICDA, AIFM1, AKAP10, AKR1C3, AKT1, ALAD, ALB, ALDH2, ALDH3B1, ALG2, ALOX5, AMBP, AMER1, AMPD1, AMPH, ANG, ANK1, ANKK1, ANO1, ANPEP, ANXA1,
ANXA2, ANXA5, ANXA6, AOC1, AP4M1, APC, APEX1, APH1A, APOA1, APOA4, APOB, APOBEC3F, APOC2, APOE, APOH, APOL1, APP, AQP2, AQP3, AQP4, AQP5, AR, AREG, ARHGEF11, ARMCX3,
ARNT, ARTN, AS3MT, ASB4, ASCL4, ASGR1, ASGR2, ASIC1, ASIC2, ASPA, ATP1B2, ATP2B1, ATP2B4, ATP7A, ATP7B, ATXN2, ATXN3, ATXN7, AURKB, AVPR1A, AVPR2, AXIN1, AZF1, B2M, BACE1,
BAG1, BAIAP2L1, BAK1, BANF1, BANK1, BAX, BCCIP, BCHE, BCL2, BCL2L1, BCL2L11, BCLAF1, BDKRB1, BDNF, BGN, BIRC5, BIRC7, BMAL2, BMP2, BMP4, BMP7, BPIFA4P, BRAF, BRAP, BRCA1,
BRCA2, BROX, BSG, BSN, BST2, BTG2, BTLA, C2CD2L, C3, C4A, C4B, C9orf72, CA13, CA6, CACNA1A, CACNA2D4, CACNG2, CACNG3, CACNG4, CALCA, CALM1, CAMK2B, CAMKMT, CAMLG, CAPN10,
CARTPT, CASP12, CASP3, CASP9, CASR, CAT, CAV1, CCDC33, CCDC80, CCL17, CCL2, CCL22, CCL3L1, CCL4, CCL5, CCL8, CCND1, CCNG1, CCR2, CCR5, CCR6, CCR7, CCS, CD1E, CD209,
CD34, CD38, CD40LG, CD47, CD55, CD59, CD68, CD82, CDA, CDH1, CDH5, CDK1, CDK5, CDKL5, CDKN1A, CDKN1B, CDKN2A, CDSN, CENPB, CENPE, CENPF, CETP, CFB, CFH, CFLAR,
CFTR, CHAT, CHFR, CHMP4C, CHN1, CHRM1, CHRM2, CHRM3, CHRNA4, CHRNA7, CIITA, CIZ1, CKAP4, CKM, CLCN3, CLCN5, CLDN1, CLDN5, CLEC12A, CLEC4M, CLN3, CLOCK, CLPX, CLU, CNR1,
CNR2, COL1A1, COL4A1, COMMD1, COMT, CPAP, CPSF6, CPT1B, CR2, CRABP2, CRHR1, CRHR2, CRKL, CRP, CRYAA, CRYAB, CSE1L, CSF3, CSF3R, CSNK2B, CSPG4, CTCF, CTLA4, CTNNB1, CTNND1,
CTSA, CTSG, CTSL, CTSS, CTTN, CX3CR1, CXCL12, CXCL14, CXCL8, CXCR1, CXCR2, CXCR3, CXCR4, CYBA, CYCS, CYP19A1, CYP1A1, CYP1A2, CYP1B1, CYP21A2, CYP26B1, CYP27B1, CYP2A13, CYP2A6, CYP2B6,
CYP2C19, CYP2C8, CYP2C9, CYP2D6, CYP2E1, CYP2F1, CYP2J2, CYP2W1, CYP3A4, CYP3A5, CYP3A7, CYP46A1, CYP4F2, DAG1, DAO, DBH, DCN, DDAH2, DDX1, DEFB1, DHCR7, DHFR, DHRS2, DISC1, DLC1,
DLGAP1, DMD, DNASE1, DNASE1L3, DNM1, DNM1L, DNM2, DNMT3A, DNMT3B, DPEP3, DPP4, DPP9, DRAP1, DRAXIN, DRD1, DRD2, DRD4, DSG1, DSG2, DSTYK, DUT, DYRK1A, E2F5, EBAG9, EDA,
EDN1, EDNRA, EDNRB, EFNB2, EGFR, EIF2S1, EIF3A, EIF4A2, EIF4E, EIF4EBP2, EIF4G1, EIF5A, ELANE, ELN, ELOVL5, EMD, EMP2, ENG, ENPP2, EP300, EPHX1, EPHX2, EPM2A, EPO, ERBB2,
ERCC1, ERCC2, ERO1B, ERP29, ESR1, ESR2, EZR, F10, F11R, F13A1, F13B, F2, F5, F7, F8, F9, FABP2, FAS, FASLG, FBXO25, FCER1A, FCGR2A, FCGR3A, FCGRT, FCN2,
FDCSP, FEN1, FFAR4, FGF1, FGF10, FGF7, FGFR1, FGFR2, FGFR3, FGFR4, FKBP8, FLG, FLI1, FLNB, FLT1, FLT3, FMO3, FMR1, FN1, FOLH1B, FOXO1, FOXP2, FOXP3, FRA1H, FSHR,
FTO, FUS, FUT3, G6PD, GABBR1, GABBR2, GAD2, GADD45A, GAP43, GAST, GATA3, GBA1, GC, GCH1, GCK, GDAP1, GDNF, GGA3, GGH, GH1, GHR, GHRL, GHSR, GJA1, GJA5,
GJB1, GJB6, GLB1, GLP1R, GMFB, GNAS, GNB3, GNE, GNRH1, GPC4, GPR119, GPX1, GPX4, GRIA2, GRIN1, GRIN2A, GRIN2B, GRIP1, GRK5, GRP, GSK3B, GSN, GSTA1, GSTA4, GSTK1,
GSTM1, GSTM3, GSTO1, GSTP1, GSTT1, GUCY1A1, H19, H2AX, H2AZ1, H4C16, HAMP, HAS2, HBB, HBEGF, HCK, HCN1, HCRT, HECW1, HEXB, HEXIM1, HEY1, HFE, HIF1A, HIP1, HIPK2,
HLA-A, HLA-B, HLA-DPB1, HLA-DQA1, HLA-DQB1, HLA-DRB1, HLA-DRB3, HLA-G, HMGA2, HMGB1, HMGCR, HMGN5, HMOX1, HNMT, HNRNPA1, HNRNPA2B1, HNRNPK, HP, HPS5, HRAS, HRH1, HRH2, HRH4, HRNR, HSD17B10,
HSD17B8, HSDL1, HSP90AA1, HSP90AB1, HSPA12A, HSPA1A, HSPA4, HSPA8, HSPD1, HTR1A, HTR1B, HTR2A, HTR2C, HTRA1, HTT, ICAM1, IDE, IDH1, IFI16, IFNA2, IFNAR1, IFNAR2, IFNB1, IFNG, IFNL3,
IFNLR1, IGF1, IGF1R, IGFBP2, IKBKG, IKZF2, IKZF3, IL10, IL10RB, IL12B, IL13RA2, IL15, IL15RA, IL16, IL17A, IL18, IL18R1, IL19, IL1A, IL1B, IL1RN, IL2, IL20, IL23R, IL24,
IL4, IL6, IL6R, IL7R, ILF3, ILK, INHBA, INPP5D, INPPL1, INS, INSIG2, IPO13, IRAK1, IREB2, IRF6, ITGA1, ITGA2, ITGA6, ITGAL, ITGAM, ITGAV, ITGB1, ITGB3, ITPA, JAK2,
JDP2, JUN, KANK1, KAZN, KCNA3, KCNC2, KCNH1, KCNH2, KCNJ11, KCNJ2, KCNJ5, KCNN3, KCNN4, KCNQ3, KIF18A, KIF21A, KIF2A, KIF2C, KIF5B, KIFC1, KIR2DS5, KIR3DL1, KISS1, KIT, KLF1,
KLK4, KLRK1, KMT2A, KPNA2, KRAS, LAMA1, LAMA5, LAMP1, LAMP2, LAMTOR5, LAT, LCK, LCN2, LDLR, LEP, LEPQTL1, LEPR, LGALS1, LGALS3, LGALS7, LGR5, LINGO1, LIPE, LMNA, LNPEP,
LOXL2, LPIN2, LPL, LRP1, LRRK2, LTA, LUC7L3, LY96, LYN, LYPLA2, LYPLAL1, MAL, MAOA, MAOB, MAP1LC3A, MAP2, MAP2K1, MAP3K1, MAP3K14, MAPK1, MAPK14, MAPK3, MAPK8, MAPT, MARVELD2,
MASP1, MASP2, MBL2, MBNL1, MC4R, MCL1, MCM6, MCM7, MDM2, MECP2, MEF2A, MEFV, MELTF, MET, METRNL, MFGE8, MFN2, MGMT, MGP, MIF, MIP, MIR124-1, MIR146A, MIR375, MIR449A,
MIR499A, MKI67, MKNK1, MLH1, MMP1, MMP12, MMP14, MMP2, MMP3, MMP9, MMUT, MRC1, MS4A1, MSH2, MSRA, MSTO1, MSX1, MTDH, MTHFD1, MTHFD1L, MTHFR, MTOR, MTR, MTRR, MUC1,
MUC16, MUC5AC, MUC5B, MUC6, MX1, MYBPC2, MYBPC3, MYH10, MYH7, MYH9, MYL2, MYLK, MYO5B, NAGS, NAT2, NAXD, NCBP1, NCF1, NDEL1, NDRG1, NDRG3, NDRG4, NEDD9, NEFM, NEO1,
NES, NFAT5, NFE2L2, NFIA, NFKB1, NFKBIA, NGB, NHERF1, NHERF2, NHLRC1, NHS, NLRC5, NMB, NNT, NOP53, NOS1, NOS2, NOS3, NOSTRIN, NOTCH2, NOTCH4, NOX1, NOX4, NPBWR1, NPBWR2,
NPHS1, NPHS2, NPM1, NPPB, NPY, NPY1R, NPY5R, NQO1, NR1D1, NR1H4, NR1I2, NR3C1, NR3C2, NR4A1, NR4A2, NRAS, NRGN, NRP1, NRTN, NTN4, NTRK2, NUCLEOLIN, NUDC, NUMA1, NUP214,
NUP88, OCLN, OGG1, OPA1, OPN1LW, OPN1MW, OPRM1, ORM1, ORM2, OSBP, OXTR, P2RX1, P2RY1, P2RY2, PACRG, PAH, PARD3, PARP1, PAX3, PAX6, PAX9, PCCA, PCNA, PCNT, PCSK1N,
PCSK6, PDCD1, PDE1C, PDE3B, PDE4A, PDE4B, PDE5A, PDE9A, PDGFD, PDGFRA, PDGFRB, PDLIM5, PDX1, PDXP, PDZK1, PECAM1, PELP1, PGF, PGR, PHB1, PHOX2B, PICK1, PIGR, PIK3C2A, PIK3CA,
PIK3CG, PINK1, PITPNM1, PKHD1, PLA2G1B, PLA2G2D, PLA2G4D, PLA2G7, PLAU, PLAUR, PLCB1, PLIN1, PLSCR1, PLTP, PML, PODXL, POLL, POLR1E, POMC, POMP, PON1, PON2, PON3, POU5F1, PPARG,
PPFIA1, PPP1R14B, PPP2CA, PPP2CB, PPP2R5C, PPP3CA, PPP3CB, PPP3CC, PPP4C, PPY, PRDM9, PRDX1, PRDX2, PREP, PRG4, PRKAB1, PRKAB2, PRKACA, PRKAR1A, PRKCA, PRKCB, PRKCE, PRKCI, PRKCZ, PRKD3,
PRKDC, PRKG1, PRKN, PRL, PRLR, PRMT1, PRNP, PROCR, PROM2, PROZ, PRPF40A, PRTN3, PSME3, PSPN, PTEN, PTGDR, PTGDS, PTGR2, PTGS2, PTH2R, PTK2, PTN, PTPN12, PTPN20, PTPN22,
PTPN6, PTPRC, PTPRF, PVALB, PXT1, PYY, QRFPR, RAB11FIP1, RAB27A, RAB34, RAB36, RAB4A, RAC1, RACK1, RAD23B, RAD51, RAI1, RAN, RAPGEF3, RARA, RARRES2, RB1, RDH13, RDX, RECQL5,
RELA, RELN, RET, RETN, RGS4, RHBDF2, RHD, RHOA, RHOB, RIPK1, RNPEPL1, RORA, RP1, RPLP0, RPS6KA1, RUNX1T1, RXRA, S100A12, SATB1, SCAMP2, SCARB1, SCARF1, SCARF2, SCD, SCN3A,
SCN5A, SCNN1A, SCO1, SCO2, SCP2, SCRIB, SDC1, SDC4, SEC31A, SEC61B, SELENOP, SELL, SELP, SEPTIN7, SEPTIN9, SERPINA1, SERPINA6, SERPINB2, SERPINE1, SERPINE2, SFTPC, SGMS1, SGMS2, SIAH1, SIRT1,
SKP1, SKP2, SLC11A2, SLC13A4, SLC17A6, SLC18A2, SLC1A5, SLC22A1, SLC22A4, SLC25A15, SLC25A2, SLC26A5, SLC26A6, SLC26A7, SLC29A3, SLC2A9, SLC30A1, SLC3A1, SLC4A4, SLC5A5, SLC6A1, SLC6A2, SLC6A3, SLC6A4, SLC6A9,
SLC7A1, SLC7A2, SLC7A3, SLC7A9, SLC9A6, SLC9B2, SLCO1A2, SLCO1B1, SLIT2, SMAD2, SMAD4, SMAD5, SMC5, SMC6, SMN1, SMPD1, SMPD2, SNAI2, SNAP23, SNAP25, SNCA, SNTB1, SOCS1, SOD1, SOD2,
SOD3, SOST, SOX2, SPAG11B, SPINK5, SPOCK2, SPRY2, SPTBN1, SQSTM1, SRC, SRD5A2, SST, SSTR5, ST2, ST3GAL3, ST6GALNAC3, STAT3, STAT6, STK17A, STK24, SULF2, SUN1, SUSD4, SUZ12, SV2A,
SYN3, TAC3, TAGLN, TARDBP, TAS2R38, TAT, TAX1BP1, TBCC, TBX21, TBXA2R, TCF7L2, TERT, TET2, TEX10, TFAM, TFAP2B, TFR2, TGFB1, TGFB2, TGFBR3, TGM3, TGM6, TH, THAP1, THRAP3,
THY1, TIMP2, TJP1, TJP2, TLR1, TLR10, TLR2, TLR3, TLR4, TLR5, TLR7, TLR9, TMEM106B, TMEM127, TMEM192, TMPO, TMSB10, TNF, TNFAIP1, TNFAIP6, TNFRSF10B, TNFRSF11B, TNFRSF14, TNFRSF1A, TNFRSF1B,
TNFSF10, TNIP1, TNNI3, TNNT2, TOR1A, TOR1AIP2, TP53, TP53BP2, TP63, TP73, TPH2, TPMT, TPO, TPR, TRA, TRB, TRD, TRG, TRIP6, TRPC5, TRPC6, TRPM7, TRPV1, TRPV6, TSC2,
TSLP, TTR, TXLNB, TXLNG, TYR, TYRO3, UBD, UBE2D1, UCHL1, UCP2, UCP3, UGT1A1, UGT1A6, UGT2B11, UGT2B17, ULBP1, UNC119, UNC45A, USF1, UTRN, VAMP2, VASP, VCP, VDAC2, VDR,
VEGFA, VEGFC, VIM, VIP, VIPR1, VKORC1, VPS35, VRK1, VRK2, VWF, WDR18, WFIKKN1, WFIKKN2, WNK1, WRN, WWOX, XKR8, XPC, XRCC1, XRCC3, XRCC6, ZAP70, ZFX, ZMAT3, ZNF460,
ZNF461
